Organism: Homo sapiens
Source: Enrichr library CellMarker Augmented 2021
Set type: marker genes of a cell type
Resource: http://biocc.hrbmu.edu.cn/CellMarker/

Genes (97):
CD27, IGHD, IGLL5, RASAL3, ITGAL, CD79A, SIT1, RHOH, PNOC, CD247, WAS, CXCR3, TRAF3IP3, CORO1A, BIN2, LY86, IGHV4-34, NCR3, ARHGAP9, LSP1, MAP4K1, P2RY10, TIPE2, TBX21, BTLA,
HLA-DOB, NCF1, SLAMF1, LTA, GPR174, CD37, JAK3, FCRL3, IGKC, BLK, IL2RG, TTC24, SASH3, SP140, MS4A1, TRAC, TAGAP, ARHGAP30, GRAP, ACAP1, CD19, TCL1A, ZAP70, TMC8, LCK,
TLR10, CD79B, IGHV5-78, HCST, IL16, SLAMF6, IL2RB, LY9, FCMR, CXorf65, PTPRCAP, CLECL1, CD3E, SELL, CD5, S1PR4, MYO1G, GPSM3, TBC1D10C, ITGB7, STAP1, LTB, IGHM, NCF1C, P2RY8,
SNX20, CLEC17A, IGHV1OR15-1, GZMH, CD53, NCF1B, ICAM3, CEACAM21, IGHG3, NAPSB, VNN2, CCR7, NKG7, CYTIP, FCER2, NCF4, TRBC1, PSTPIP1, PRF1, CD48, SIRPG, CD52

Gene list: Class-switched Memory B cell:Peripheral Blood
